vesicle membrane
Sus scrofa, Gene Ontology annotations

The lipid bilayer surrounding any membrane-bounded vesicle in the cell.

Identifier: GO:0012506
Parent terms: is a organelle membrane; part of vesicle
Child terms with annotated genes: cytoplasmic vesicle membrane (714)
Aspect: cellular component
Further genes annotated only to more specific terms: 705
Evidence codes: IBA biological aspect of ancestor; IEA electronic annotation

Genes annotated directly (3):
- ANXA4 (annexin A4): is active in, IBA | located in, IEA
- ATP13A2 (ATPase cation transporting 13A2): located in, IEA | part of, IEA
- ASPSCR1 (ASPSCR1 tether for SLC2A4, UBX domain containing): is active in, IBA | located in, IEA

Genes annotated directly: located in, IEA (12):
- BAIAP2L2 (BAR/IMD domain containing adaptor protein 2 like 2)
- ATP13A3 (ATPase 13A3)
- CLCN3 (chloride voltage-gated channel 3)
- MYO6 (myosin VI)
- GBP1 (guanylate binding protein 1)
- SLC2A4 (solute carrier family 2 member 4)
- NCK1 (NCK adaptor protein 1)
- TRAF2 (TNF receptor associated factor 2)
- WAS (WASP actin nucleation promoting factor)
- GIPC1 (GIPC PDZ domain containing family member 1)
- RAB21 (RAB21, member RAS oncogene family)
- DGKQ (diacylglycerol kinase theta)

Genes annotated directly: is active in, IBA (7):
ANXA10, ANXA9, ANXA5, ANXA2, ANXA1, ANXA8, ANXA13
